# BB30-HNC

Organism: Homo sapiens
Source: Harmonizome dataset COSMIC Cell Line Gene Mutation Profiles
Set type: cell line
Association: gene-cell line associations by mutation of gene in cell line
Measurement: gene mutation by data aggregation

Genes (120):
- ACAP2 (ArfGAP with coiled-coil, ankyrin repeat and PH domains 2)
- ADCY4 (adenylate cyclase 4)
- ADRB2 (adrenoceptor beta 2)
- AFF2 (ALF transcription elongation factor 2)
- AHCYL1 (adenosylhomocysteinase like 1)
- AKNA (AT-hook transcription factor)
- ALPG (alkaline phosphatase, germ cell)
- ANKRD10 (ankyrin repeat domain 10)
- APPL1 (adaptor protein, phosphotyrosine interacting with PH domain and leucine zipper 1)
- ARMC2 (armadillo repeat containing 2)
- ARRDC5 (arrestin domain containing 5)
- ASB6 (ankyrin repeat and SOCS box containing 6)
- ASIC2 (acid sensing ion channel subunit 2)
- ATP1A3 (ATPase Na+/K+ transporting subunit alpha 3)
- BCAT1 (branched chain amino acid transaminase 1)
- BPIFB6 (BPI fold containing family B member 6)
- CACNA1A (calcium voltage-gated channel subunit alpha1 A)
- CAND1 (cullin associated and neddylation dissociated 1)
- CASP8 (caspase 8)
- CHRNB1 (cholinergic receptor nicotinic beta 1 subunit)
- CHST1 (carbohydrate sulfotransferase 1)
- CLEC4F (C-type lectin domain family 4 member F)
- CLPTM1 (CLPTM1 regulator of GABA type A receptor forward trafficking)
- COL6A2 (collagen type VI alpha 2 chain)
- CRMP1 (collapsin response mediator protein 1)
- DDX43 (DEAD-box helicase 43)
- DIP2C (DIP2 acetate--CoA ligase C (putative))
- DLGAP2 (DLG associated protein 2)
- DNAAF11 (dynein axonemal assembly factor 11)
- DNAH3 (dynein axonemal heavy chain 3)
- DNAI7 (dynein axonemal intermediate chain 7)
- DNMBP (dynamin binding protein)
- EP300 (EP300 lysine acetyltransferase)
- EPRS1 (glutamyl-prolyl-tRNA synthetase 1)
- FCGBP (Fc gamma binding protein)
- FLG2 (filaggrin 2)
- GLI3 (GLI family zinc finger 3)
- GNAS (GNAS complex locus)
- GRB10 (growth factor receptor bound protein 10)
- GRM3 (glutamate metabotropic receptor 3)
- GUCY2C (guanylate cyclase 2C)
- HHIPL2 (HHIP like 2)
- HIC2 (HIC ZBTB transcriptional repressor 2)
- HNRNPA1L2 (heterogeneous nuclear ribonucleoprotein A1 like 2)
- HOXC10 (homeobox C10)
- IL27RA (interleukin 27 receptor subunit alpha)
- IL2RB (interleukin 2 receptor subunit beta)
- ITGA7 (integrin subunit alpha 7)
- KAT2A (lysine acetyltransferase 2A)
- KIAA1586 (KIAA1586)
- KRTAP4-6 (keratin associated protein 4-6)
- LMTK3 (lemur tail kinase 3)
- LRRC53 (leucine rich repeat containing 53)
- MDM4 (MDM4 regulator of p53)
- MDN1 (midasin AAA ATPase 1)
- MESP2 (mesoderm posterior bHLH transcription factor 2)
- MICAL2 (microtubule associated monooxygenase, calponin and LIM domain containing 2)
- MLLT3 (MLLT3 super elongation complex subunit)
- MUC4 (mucin 4, cell surface associated)
- MYO15A (myosin XVA)
- MYO1C (myosin IC)
- MYO3A (myosin IIIA)
- MYOM2 (myomesin 2)
- NAGA (alpha-N-acetylgalactosaminidase)
- NDUFAF3 (NADH:ubiquinone oxidoreductase complex assembly factor 3)
- NOTCH2 (notch receptor 2)
- NOTCH4 (notch receptor 4)
- NRG1 (neuregulin 1)
- NRN1L (neuritin 1 like)
- OPHN1 (oligophrenin 1)
- OR4M2 (olfactory receptor family 4 subfamily M member 2)
- OTUD4P1 (OTUD4 pseudogene 1)
- P2RX6 (purinergic receptor P2X 6)
- P2RY6 (pyrimidinergic receptor P2Y6)
- P4HA3 (prolyl 4-hydroxylase subunit alpha 3)
- PCDHA8 (protocadherin alpha 8)
- PCDHGB3 (protocadherin gamma subfamily B, 3)
- PHF20L1 (PHD finger protein 20 like 1)
- PHLDB1 (pleckstrin homology like domain family B member 1)
- POLR1H (RNA polymerase I subunit H)
- POTEC (POTE ankyrin domain family member C)
- POTED (POTE ankyrin domain family member D)
- POU5F1 (POU class 5 homeobox 1)
- PPP2R3C (protein phosphatase 2 regulatory subunit B''gamma)
- PRB2 (proline rich protein BstNI subfamily 2)
- PRB3 (proline rich protein BstNI subfamily 3)
- PRB4 (proline rich protein BstNI subfamily 4)
- QTMAN (queuosine-tRNA mannosyltransferase)
- RASA1 (RAS p21 protein activator 1)
- RBBP7 (RB binding protein 7, chromatin remodeling factor)
- RFC4 (replication factor C subunit 4)
- SACS (sacsin molecular chaperone)
- SASH1 (SAM and SH3 domain containing 1)
- SCO1 (synthesis of cytochrome C oxidase 1)
- SETDB1 (SET domain bifurcated histone lysine methyltransferase 1)
- SHROOM3 (shroom family member 3)
- SIK2 (salt inducible kinase 2)
- SKOR1 (SKI family transcriptional corepressor 1)
- SMAD4 (SMAD family member 4)
- SNW1 (SNW domain containing 1)
- SP3 (Sp3 transcription factor)
- SRL (sarcalumenin)
- TAS2R19 (taste 2 receptor member 19)
- TBC1D2 (TBC1 domain family member 2)
- TENM1 (teneurin transmembrane protein 1)
- TNNI3K (TNNI3 interacting kinase)
- TP53 (tumor protein p53)
- TRIM33 (tripartite motif containing 33)
- TRIOBP (TRIO and F-actin binding protein)
- TXN (thioredoxin)
- TXNDC9 (thioredoxin domain containing 9)
- UTRN (utrophin)
- YJU2B (YJU2 splicing factor homolog B)
- YTHDC1 (YTH N6-methyladenosine RNA binding protein C1)
- ZBBX (zinc finger B-box domain containing)
- ZDHHC19 (zDHHC palmitoyltransferase 19)
- ZFP90 (ZFP90 zinc finger protein)
- ZNF138 (zinc finger protein 138)
- ZNF318 (zinc finger protein 318)
- ZNF484 (zinc finger protein 484)
